# BL7002 (ZMYM4)

Organism: Homo sapiens
Source: Harmonizome dataset NURSA Protein Complexes
Set type: protein complex
Association: protein-protein complex associations by identification of protein in complex recovered using IP-MS
Measurement: protein complex by immuno-precipitation followed by mass spectrometry

Genes (190):
ACTA1, ACTB, ACTC1, ACTG1, ACTG2, AHNAK, ANXA2, ARHGEF2, ATXN10, B3GLCT, C4B, CAPRIN1, CARS1, CCT2, CCT3, CCT4, CCT6A, CCT7, CCT8, CEP170, CEP170B, CEP290, CKAP5, CLASP1, CLASP2,
CNOT1, CNOT10, CNOT11, CNOT12, CNOT2, CNOT3, CNOT7, CNOT9, CPSF1, CPSF2, CPSF3, CSTF2T, DCD, DDB1, DDIT4, DDX19A, DDX39A, DDX3X, DDX3Y, DDX5, DIAPH1, DIAPH3, DNM2, DSP, DUSP9,
DYNC1H1, EDC4, EEF1A1, EEF1A2, EEF1D, EEF1G, EIF2S1, EIF4A2, EIF4A3, EIF4G1, EPRS1, FASN, FIP1L1, FKBP15, FLACC1, FMNL1, G3BP1, GALNT18, GCN1, GIGYF2, HDLBP, HEATR5A, HMCN1, HNRNPH1, HNRNPK,
HNRNPU, HRNR, HSP90AA1, HSP90AB1, HSPA1B, HSPA1L, HSPA2, HSPA5, HSPA6, HSPA8, HSPB1, HSPD1, INF2, IPO5, IPO8, IQGAP1, KARS1, KIF11, KIF14, KIF2A, KNL1, LARS1, LMNA, LRRC40, MAGED2,
MAP4, MSH6, MSL3, NDRG1, NES, NFIA, NUMA1, NUP214, NUP93, P4HB, PABIR2, PABPC1, PATL1, PCBP1, PCBP2, PCBP3, PCMT1, PCMTD1, PDCD10, PDCD6IP, PDXDC1, PFKP, PHGDH, PHLPP1, PICALM,
PIK3CA, PLOD1, PLOD2, PLOD3, POGZ, PRDX1, PRDX2, PRDX6, PSME3, PTBP1, PUM1, PUM2, RAVER1, RBM27, RFC4, RIC8A, RIN1, RPL10A, RPL7, RPLP0, RPLP2, RPS4Y1, RRM2, RRN3, RUVBL1,
RUVBL2, SEC16A, SEMA6D, SEPTIN2, SEPTIN9, SERBP1, SLC38A12, SPAG5, SYMPK, SYNCRIP, TANC1, TARDBP, TCP1, TOP2A, TRIM21, TRIP12, TRIP13, TTN, TUBA1A, TUBA1B, TUBA1C, TUBA3E, TUBA4A, TUBB, TUBB2A,
TUBB4B, TUBB6, UBA52, UBAP2L, VIM, WDCP, WDR33, WRNIP1, WTAP, XPO1, YWHAG, ZMYM1, ZMYM4, ZNF598, ZSWIM8
